methionyl-tRNA aminoacylation
Candida albicans SC5314, Gene Ontology annotations

The process of coupling methionine to methionyl-tRNA, catalyzed by methionyl-tRNA synthetase. The methionyl-tRNA synthetase is a class-I synthetase. The activated amino acid is transferred to the 2'-OH group of a methionine-accetping tRNA. The 2'-O-aminoacyl-tRNA will ultimately migrate to the 3' position via transesterification.

Identifier: GO:0006431
Parent terms: is a tRNA aminoacylation for protein translation
Aspect: biological process
Evidence codes: IBA biological aspect of ancestor

Genes annotated directly (2):
- MES1 (methionine--tRNA ligase): involved in, IBA
- MSM1 (methionine--tRNA ligase): involved in, IBA
